Relations of Homo sapiens MYD88 in curated interaction databases, through Pathway Commons

MYD88 interacts with A1BG (BIND) [PMID 10383454]; ABL1 (BIND) [PMID 10383454]; AGER (IntAct) [PMID 21829704]; APRT (BioGRID) [PMID 35831314]; ARMCX6 (BioGRID) [PMID 33961781]; ATG5 (BioGRID) [PMID 23831471]; BANK1 (BioGRID) [PMID 31243359]; BIRC2 (HPRD) [PMID 19898473]; BIRC3 (HPRD) [PMID 19898473]; BST2 (BioGRID) [PMID 23221546]; BTK (BioGRID/HPRD) [PMID 12724322]; CAMLG (IntAct) [PMID 20676093]; CBLB (BioGRID) [PMID 20639876]; CD93 (BioGRID) [PMID 21988832]; CISH (BioGRID) [PMID 16961462]; CRK (BIND) [PMID 10383454]; CYLD (BioGRID) [PMID 26719415]; CYTH2 (IntAct/DIP/BioGRID) [PMID 23143332]; DOCK8 (IntAct) [PMID 22581261]; FADD (IntAct/BioGRID/HPRD) [PMID 10880445, 11828002, 21988832]; FHOD1 (BIND) [PMID 10383454]; FLII (BioGRID/HPRD) [PMID 16424162, 19265123]; GLOD4 (BioGRID) [PMID 33961781]; HDAC6 (IntAct/BioGRID) [PMID 20837465, 29281743, 31268348]; HNRNPL (BioGRID) [PMID 28611215].
MYD88 interacts with IKBKB (IntAct) [PMID 16365431]; IKBKE (BioGRID) [PMID 23453969]; IKBKG (BioGRID/HPRD) [PMID 19898473, 23986494]; IL1R1 (BioGRID/HPRD) [PMID 9374458, 9430229, 9575168, 10854325, 12609980, 12659850 and 3 more]; IL1RAP (HPRD) [PMID 9374458, 9430229, 11880380, 17507369]; IL1RL1 (IntAct/BioGRID/HPRD) [PMID 15004556, 16286016]; IL1RL2 (BioGRID) [PMID 27307043]; INS (BioGRID) [PMID 32457219]; IRAK1 (BIND/IntAct/DIP/BioGRID/HPRD) [PMID 9430229, 10383454, 10854325, 11544529, 11960013, 11976320 and 16 more]; IRAK2 (BIND/IntAct/DIP/BioGRID/HPRD) [PMID 9374458, 10383454, 20485341, 22011580]; IRAK3 (BIND/IntAct/BioGRID/HPRD) [PMID 10383454]; IRAK4 (IntAct/DIP/BioGRID/HPRD) [PMID 11960013, 12538665, 12860405, 17548806, 18221795, 20485341 and 9 more]; IRF4 (BioGRID/HPRD) [PMID 16236719, 24670424]; IRF5 (BioGRID/HPRD) [PMID 15665823]; IRF7 (BIND/BioGRID/HPRD) [PMID 15361868, 16484229]; LRRFIP1 (BioGRID) [PMID 19265123]; LRRFIP2 (BioGRID) [PMID 19265123]; MAL (IntAct/BioGRID) [PMID 21988832]; MAP2K4 (HPRD) [PMID 19898473]; MAP3K7 (HPRD) [PMID 19898473]; MBIP (IntAct/BioGRID) [PMID 21988832]; MDM2 (IntAct/BioGRID) [PMID 21988832]; NGFR (BioGRID) [PMID 12034707]; NTAQ1 (IntAct/BioGRID) [PMID 32296183]; PELI1 (BioGRID) [PMID 16951688].
MYD88 interacts with PELI2 (HPRD) [PMID 12860405]; PFKL (IntAct/BioGRID) [PMID 21988832]; PIK3AP1 (BioGRID) [PMID 27909057]; PLEKHA4 (BioGRID) [PMID 31091453]; POLR1C (IntAct/BioGRID) [PMID 21988832]; PRDX1 (IntAct/BioGRID) [PMID 21988832]; PTK2B (IntAct) [PMID 22581261]; RAC1 (BioGRID) [PMID 11416133]; RNF113A (BioGRID) [PMID 35819319]; RNF152 (BioGRID) [PMID 31930677]; RNF4 (IntAct/BioGRID) [PMID 32296183]; SARM1 (IntAct/BioGRID) [PMID 17258210, 26592460]; SASH1 (BioGRID) [PMID 23776175]; SIAH1 (IntAct/BioGRID) [PMID 21988832, 32117091]; SIAH2 (IntAct/BioGRID) [PMID 21988832]; SMAD3 (IntAct/BioGRID) [PMID 21988832]; SMAD6 (BioGRID) [PMID 21897371]; SMURF1 (BioGRID) [PMID 21897371]; SPOP (IntAct/BioGRID/HPRD) [PMID 16189514, 21988832, 26186194, 28514442, 31776466, 33862460 and 2 more]; SPOPL (IntAct/BioGRID) [PMID 32296183]; SQSTM1 (BioGRID) [PMID 20837465]; STAP2 (IntAct/BioGRID/HPRD) [PMID 16365431]; SYK (BioGRID) [PMID 23962979]; TAF1 (BIND) [PMID 12808131]; TICAM1 (HPRD) [PMID 19898473].
MYD88 interacts with TIPARP (BioGRID) [PMID 35439318]; TIRAP (IntAct/DIP/BioGRID/HPRD) [PMID 11544529, 17258210, 17583698, 18221795, 20048342, 21334391 and 3 more]; TLR10 (IntAct/HPRD) [PMID 15728506]; TLR2 (IntAct/BioGRID/HPRD) [PMID 15107846, 16293622, 16482509, 17126326, 29990310]; TLR3 (BioGRID/HPRD) [PMID 12646618]; TLR4 (IntAct/BioGRID/HPRD) [PMID 10952994, 12646618, 15107846, 15728506, 17126326, 17258210 and 6 more]; TLR5 (IntAct/BioGRID/HPRD) [PMID 15107846, 16482509, 17583698]; TLR7 (BioGRID/HPRD) [PMID 16482509, 21988832]; TLR8 (HPRD) [PMID 16482509]; TLR9 (BioGRID) [PMID 15107846, 21911421]; TNFRSF13B (IntAct/BioGRID) [PMID 20676093]; TNIP1 (BioGRID) [PMID 22011580, 35213742]; TRAF2 (IntAct) [PMID 20676093]; TRAF3 (BioGRID) [PMID 22011580]; TRAF6 (IntAct/BioGRID/HPRD) [PMID 16517750, 19898473, 20676093, 22011580, 23381138, 23831471 and 3 more]; TRIM28 (BioGRID) [PMID 29955894]; TRIM67 (BioGRID) [PMID 36215168]; TSG101 (BioGRID) [PMID 28483816]; TXN (IntAct/BioGRID) [PMID 21988832]; UBAP1 (BioGRID) [PMID 28483816]; UBE2N (HPRD) [PMID 19898473]; USP7 (IntAct/BioGRID) [PMID 21988832]; ZNF35 (IntAct/BioGRID) [PMID 32296183]; ZRANB1 (BioGRID) [PMID 35944360].